TYKNU
Homo sapiens, Harmonizome dataset DepMap CRISPR Gene Dependency

High-Grade Serous Ovarian Cancer cell line (Cancer Dependency Map)

Link: https://depmap.org/portal/cell_line/ACH-000430
Set type: cell line
Association: gene-cell line associations by sensitivity of cell line to gene knockdown
Measurement: relative cell proliferation

Genes (764):
PARVB, SOX7, ARAP3, INO80D, YES1, CSN3, STAM, TMEM50A, INSL3, SP110, LYL1, DUSP1, LCLAT1, MSL2, LMO2, GATA2, PPP2R2B, CFAP210, ISG15, ABLIM3, MYLIP, TIFAB, SGSH, PEA15, SZRD1,
LTBP1, ACSL1, SLCO1B1, ZNFX1, DUSP5, CDH5, PPP5C, FAM204A, ACCSL, IRF2, PTPRA, CBX6, NCMAP, ALDH7A1, TRIM33, PYGO2, PNMA8B, RLF, PLA2G4E, MIEF1, PANX1, RSU1, TSR3, FSD1L, SMARCA2,
B3GNT5, PGAP2, ZNF281, KRTAP13-3, ZNF223, BEND5, MFAP3L, GTPBP2, PPM1B, CDC50A, GEN1, PDLIM2, PML, FBXO3, NXPH1, ZMPSTE24, TTC17, METTL5, ZNF596, SRPK3, PCYOX1L, MATN2, APEH, TIGD4, SIRT1,
PTGR1, XPO7, CISD2, PTPN2, LRP2BP, KCNJ10, PPP1R3F, SMARCAL1, MTX1, ZC3H7A, ASGR2, ATP11B, MPDU1, KPNA4, R3HDML, TFG, ZNF235, TGM7, CPA4, KDM6A, VTA1, PCDHA10, MPIG6B, ARID3A, EML5,
USP22, TLK1, LZIC, CPSF4L, SPG21, ZYX, LHX5, ANKRD13C, XDH, ARX, SMAD4, LRRC42, PKNOX1, KIF17, HS3ST4, ERCC1, FOXC2, MMD, HDAC1, SOCS1, GBX1, P2RX1, EDF1, NOMO2, NIPA2,
MCC, NOS1, PXK, MFRP, BICRA, C2orf80, CTH, RNF25, POLL, INSRR, CCL14, L3MBTL2, BCL6B, FLI1, KCNN3, CDK17, CABIN1, TBC1D10B, FZD10, FBXO10, PRDX1, PCDHA9, CLPTM1, CAPRIN1, CHD1,
ADAM15, ZNF148, DDB2, FHIP1A, GTPBP1, PHF21A, NOAZFP, CLCN2, SGCZ, CELF1, FGF13, PPHLN1, ATP1A2, B4GALNT2, BSG, PPOX, IPO5, STRN4, COMP, LYPD1, UBALD2, AVL9, G0S2, REV1, MTERF4,
HEY1, LY9, CD1B, DCAF8L1, ALX4, ZNF775, DSCAML1, PLAGL2, C1QC, CNOT6L, CAPN13, TAGLN2, OTOG, TRIM24, DUSP21, PLXNB1, NRAS, ARMC6, TXNDC9, EXPH5, CD2, UMOD, FIZ1, RAPGEF1, PCDHGA9,
APOA4, ZNF821, FOXS1, GAA, THSD7A, SAMD8, KIF12, NKAPL, IST1, PCDHGA1, CCL8, MICALL2, CATSPERQ, BTNL3, LAMTOR1, CLK1, CERCAM, KLHL41, SUPT20H, ARID4B, MPHOSPH8, DCAF4, ABI2, SP2, CFAP96,
RIF1, ATXN7, ATAD3A, CREBBP, HMBS, AMOT, CLEC12B, ACSL4, ACVRL1, H4C6, CATSPER3, CANT1, KLF6, RAPH1, CROCC, SULT1A1, DCLK1, GDI1, CLDND2, PCDH10, PSG4, SLMAP, TMEM39A, KLHL7, IL10,
GNL1, CPNE5, CEACAM6, NCLN, SLC32A1, ITPRID2, KCND3, YIPF5, EPHX1, MGRN1, NAA38, IQCF2, ANKRD37, RBM41, ZNF430, CYB561D2, B3GALT4, PCDH17, CCN2, ORC2, CD300LF, ACOD1, TMEM60, ACYP1, DHRS4,
KRT23, HLF, DGKI, EMC2, PCDHA1, SRSF9, FCN3, MAN2B2, VANGL2, CDK5RAP3, FCN2, CYB5R4, SCAMP3, SUPT7L, TMEM233, MTF1, DRC5, MRPL42, ADAMTS9, MICU3, RNF26, NRDC, RAB11FIP4, ASB6, SCN4A,
NEK8, PPP1R37, PSG8, RNF11, BRSK2, GPR162, DCANP1, DOLPP1, GLUD2, SDK2, ELL2, RHAG, GNPAT, BCAR1, PPM1E, EIF4E2, TRIM14, VIT, CRK, KRTAP29-1, ACTN4, PAK2, NCOA5, ARHGEF10L, AOC1,
ATRN, MFN1, GIGYF2, KRTAP19-7, HMGB2, RBFA, UNK, SOX30, MPV17L2, PCDHB8, BLMH, ETV3L, TPPP2, FOXN2, RALY, INIP, EPHB6, FAM43B, OTUD7A, MRPS33, PDZK1IP1, PLPP3, GJA5, OTULIN, NTRK1,
CSK, RHOV, MTIF2, SNED1, GRIP1, ARHGEF38, G3BP1, ITGB1, KLHL11, USP21, CCDC63, RPGRIP1, NPPA, OMP, FAM43A, VPS39, EPHB2, HAPLN4, AKR1B15, MANBAL, MT4, MTG1, PRSS55, HHEX, SRPK2,
PBXIP1, DIAPH3, TFPT, MRM3, RNLS, POU3F4, HPF1, PTPN14, TMEM203, DCP2, HTR5A, EMC8, PNRC2, SWT1, TSSK6, RGS10, NUB1, FRG1, IMPDH1, GLYR1, MND1, PNMA5, DCTN1, MRTFA, BOLA3,
SFRP5, MAP3K7, TRIR, FAM131B, H2BW2, UBE4B, NELL2, LDB1, SLC38A8, LIMD1, KDSR, RFESD, SHOC2, CFAP73, MDGA1, OMG, DNAI2, WNT1, SYT6, RGS14, UNC93A, TNRC6C, ANKRD34C, PHYHIP, VPS36,
SLC4A10, ATXN7L3, TUBB2B, TASOR2, THRAP3, CALCRL, GALNTL6, CNR1, SNX17, PFDN4, KRTAP19-4, MAGEA4, BLM, HID1, CIZ1, DPP9, TSHB, TADA2B, CRLF1, H2BC10, E2F1, SMOC2, NGRN, KSR1, FANCI,
BORCS5, NDUFA9, RAB29, C12orf42, COX15, DKK2, DACT3, MRPS18C, SORD, TEAD4, BZW1, NDUFA10, COQ3, DIDO1, KRTAP20-1, PCDHGA2, PICK1, POMGNT2, CUX2, PEAR1, ENPP5, CYLD, LRP4, NPL, HOXB1,
NRBF2, ZNF473, USP18, SRSF4, FAAP24, ZNF341, ACVR2A, NDUFS7, RNF10, ZUP1, PPP2R2A, MRPL44, EPHX4, DNAJC19, CNTNAP5, GATC, PCBD2, SLC3A1, SLC2A3, ACTA2, FBXO11, DNAJA4, ARMCX5, NXNL1, TAF11,
GDPD3, IFT46, GPC3, SLC25A44, S100G, PANK2, GOLT1B, ATP6V0A4, IER3IP1, APBB2, GATB, HEATR3, UFSP2, OLA1, DPM2, PPP4R3B, TENM3, RFWD3, EDC4, TCN1, USP6, LGALSL, DPM3, TBC1D16, APOBEC4,
PEX16, SP5, FOXP2, NME6, ADAMTS18, MAD1L1, ANKRD2, TMEM213, BAG6, CD3G, ALOX12, COQ10B, CAMK1D, FOXK1, MIER3, VPS29, LIG3, ANKFN1, ATPAF2, CASQ2, MT1F, UBE2G2, TMEM176B, NDUFB5, FOXE3,
LCMT1, TOR1B, LDHD, PRSS21, CNOT4, SPTLC2, LRRTM3, MGARP, PHACTR2, MRPL51, GARIN1B, LMF1, MRPL22, KLHL38, RUBCN, DMAC2, MBTD1, F3, KCNH2, BDKRB2, LSR, ISLR2, ALKBH2, BRCC3, PAN2,
SLIRP, GMIP, PDE4C, USP32, TNS3, MAPK1, CIRBP, UBXN6, FAM131C, SH3D19, APEX2, ESAM, CDC42EP3, STX11, PDE12, CAMK2N1, HMGCLL1, ASCC3, MYO9A, PRCD, NDUFA3, TADA1, GYS2, DGKB, MYCBPAP,
CCS, MRGPRX3, SAP130, FUBP1, ARHGAP10, NAXE, THSD1, FASTKD4, FBXO9, CDK3, MTRFR, KRT19, NAA35, KDM1A, BTG2, TK1, MRPL40, CTC1, HOMEZ, CCDC47, NARS2, PCDHB1, FMO1, MGAT3, CXXC1,
ASZ1, PCDHGA5, ARHGAP31, SEL1L3, SIRPB2, REV3L, SELENOT, FCER1G, ALDH1A1, SMKR1, PHF10, TADA3, RSPH14, RRAGC, TUFM, PXDNL, MCAT, TMEM143, SFXN5, PTP4A1, PITX2, MRPL30, YTHDF2, PYURF, FAM81B,
DNAH10, AURKAIP1, TAF13, PRX, NAA30, HSPB8, TMEM131, ALDH4A1, SLAMF8, SCAF4, ELK1, MCM9, CCNT1, PTPN13, ANKRD16, MPZL3, MRPL2, DDAH2, UFC1, OTOS, DDX1, VPREB1, SPNS1, CHD2, ISCA1,
CD59, CPQ, DHRS4L2, LIPM, ATXN1L, OPN1LW, MRPL13, PCDHA5, SH3BP5L, ZMYND10, CMKLR1, TAS1R3, RNF14, CCDC40, TAF3, PERP, WDR59, TRUB2, TAF5L, RAB20, IKBKG, KCNA2, TRAM1L1, PILRB, GPATCH1,
LIPH, ATP6V1B1, KCNS1, ARHGEF7, OLFML1, STAG2, IGFL3, TAF6L, EPG5, ZFYVE16, JKAMP, DRC4, KCNH3, LGALS1, PLA2G4F, CCDC22, TIPARP, RNF40, FAM13C, DENND3, CTNND1, LEMD2, POT1, COLGALT2, FAIM,
SLC5A1, BAG3, TRIB3, PEX3, MINDY4, ACSL3, FKBP8, RENBP, PDCL, CDS2, IBA57, DDX28, CADPS2, RAB42, PTCHD1, GANAB, GAPT, FOXM1, PLEKHO2, RMND1, PDIA4, IMMT, GMFB, FLNA, CYB5B,
REEP2, ALG10B, TEFM, OGG1, MMGT1, CTNNA3, SREBF1, AADAT, ALOX12B, MRC2, HLA-B, DOCK9, VCL, HVCN1
